Organism: Homo sapiens
Source: ChEA3 tissue library, lymphatic
Content: genes co-expressed with the factor in samples of this tissue

Co-expressed genes (300):
TSPAN9, SPHK1, LAMB2, FLNC, FZD9, GJC2, TAX1BP3, CAVIN1, ARHGEF17, GNA11, LMNA, CARD10, TIE1, COL18A1, LAMC1, TAL1, GPSM1, RP11-490D19.8, MYO1C, GJD3, TIPE3, LAMA4, FLT4, LRP5, EPHB4,
ACVRL1, TEK, LAMB1, THBS1, CD151, NID2, CDC42EP5, THEM6, TSPAN5, SLC12A4, CTNNA1, SLC5A4, CTTN, PPFIBP1, CLDN5, TAOK2, SASH1, ZBTB47, GALNT18, AQP7P1, MEX3D, LRRC8A, EPHA2, TFF3, SPTAN1,
ZNRF2P1, UBTD1, WFS1, MAGED2, NBL1, VWF, CORO1C, INHBB, SYDE1, AKR1E2, AFAP1L1, CTNNB1, MMRN1, MYH10, ARAP3, CRK, TLL1, MOV10L1, GNG11, GIPC1, FSCN1, CCDC71L, PCDHGB4, NXN, HSPG2,
CLEC14A, TMEM204, RP11-861L17.2, PTTG1IP, PARD6G, PALD1, PXDN, GNG12, COL4A2, TUBB6, ARMCX1, DKK3, RP11-21G15.1, KBTBD11, SH3BGRL2, GNAT3, GJA1, FLNA, FBLIM1, DOCK9, SLC35E4, FRMD6, APP, CDC42BPB, BOK,
TRIP6, FKBP9, DLL4, CTNND1, C3orf36, UNGP3, PKHD1L1, SH3TC2, C2CD4C, FZD4, NECTIN3, DOCK6, RELN, JCAD, NOX4, PAM, C1QTNF5, EXT2, ZFYVE9, SRPX, CENPB, GNS, PTPN14, CTDSPL, TM4SF1,
KANK3, CRISP2, PLS3, PDLIM4, CAVIN3, ID1, KLHL4, SMTN, RGS3, MEGF6, FKBP10, PYGB, ADM, FAM171A2, RP11-43P8.2, ID3, HEY1, CTD-2372A4.1, PTGFRN, SPTBN1, CYP26C1, ADAMTS15, SNRPBP1, FAM162B, ITGB3,
ADAM15, ATP5PDP3, GPR161, BMP6, NCKAP1, AC006486.9, AFAP1, SHB, ACSS2, FBXO39, RP11-603B24.2, EVA1B, EVC, AC018696.1, AKAP12, PHETA2, LTBP1, VIM, HSD3BP5, SH3RF3, CYP2AC1P, AC008264.4, RBFOX2, CYFIP1, SHE,
S100A16, COL4A1, APLP2, RPL12P24, FLNB, CNN3, RP11-162P23.2, PIEZO1, TUSC1, DNAAF9, RP11-80H5.5, B4GAT1, QRICH2, KCNIP1, SLC39A13, SLC39A14, BCL6B, CCDC149, YES1, JAG1, GXYLT1P3, ST6GALNAC3, CHST7, PIEZO2, PPM1F,
RP11-356I18.1, SLC39A1, LRCH2, SPNS2, KLHL3, ITPRIP, HDLBP, CGNL1, LAYN, TNFRSF11A, ICMT, BLZF2P, ITGB5, SEPTIN10, SNX7, BMP1, PTPRE, ABL1, HERC2P3, LYPD6, TMEFF1, MPDZ, DPY19L1, RP11-179D22.1, PARVA,
FZD6, SEC23A, VAT1, AP2M1, LRRC1, WWTR1, ANO2, RHBDF1, TRPC6, RNH1, RAB43P1, RP11-745A24.1, MARVELD1, CNTNAP3, PROX1, RASSF10, ZNF697, PPIC, PIP5K1C, CNOT12, RNF152, TDRD10, PLD2, TFPI, RP11-299L17.1,
ACTR1A, RBM17P2, KIF26A, AJUBA, CAPN2, CD59, RP11-598D12.4, MMRN2, ITGA3, ARPC1A, AC104650.1, RNF133, ZNF521, RP11-280O24.3, MFN2, EVC2, SULT1C4, SLC41A3, NFIB, RP11-390P2.2, EFNB2, ASPH, DEPP1, FZD8, PLSCR4,
SCARF2, NYAP1, ALDH1A1, TSPAN6, SHC1, MID1, CHST3, RP11-350D23.4, SYNM, CABLES1, SNX12, TMEM255B, BX842568.4, CRYBB3, LGALS1, CNTNAP3B, THSD4, TXNDC5, ACTN1, NUMBL, RP11-731D1.3, SPSB1, RAB32, CADPS2, DNASE1L1

Transcription factor: HIC1 (HIC ZBTB transcriptional repressor 1)
